microRNA set: ETFDH
Species: Homo sapiens
Database: miEAA, NPInter mature

microRNAs (14):
hsa-miR-4458, hsa-miR-877-3p, hsa-miR-196b-3p, hsa-miR-374a-3p, hsa-miR-17-3p, hsa-miR-664a-3p, hsa-miR-4500, hsa-miR-892b, hsa-miR-506-3p, hsa-miR-374b-3p, hsa-miR-379-3p, hsa-miR-3529-5p, hsa-miR-376c-3p, hsa-miR-22-3p
